# absent liver

Organism: Xenopus laevis
Source: Xenbase phenotype annotations

Absence of liver.

Genes whose perturbation gives this phenotype (4):
- ctnnb1.L (catenin beta 1 L homeolog): mRNA injection PMID:17507400
- ctnnb1.S (catenin beta 1 S homeolog): mRNA injection PMID:17507400
- fzd7.S (frizzled class receptor 7 S homeolog): morpholino injection PMID:23562607
- fzd7.L (frizzled class receptor 7 L homeolog): morpholino injection PMID:23562607

Identifier: XPO:0125494
Synonyms: missing liver
